# Adult Pancreatic Cancer

Organism: Homo sapiens
Source: Rat Genome Database disease ontology annotations
Evidence codes: EXP inferred from experiment

Genes annotated directly (1):
- AHR (aryl hydrocarbon receptor): EXP from CTD PMID:12203118

Identifier: DOID:9001009
Parent terms: is a pancreatic cancer; is a carcinoma
